Human herpesvirus 6 (strain Uganda-1102): curated Gene Ontology annotations
Source: UniProt-GOA
Evidence codes: EXP inferred from experiment; IDA direct assay; IPI physical interaction; ISS sequence or structural similarity

host cell Golgi apparatus (cellular component, GO:0044177)
- U44 (Tegument protein UL51 homolog): located in, ISS

host cell cytoplasm (cellular component, GO:0030430)
- U19 (Apoptosis inhibitor U19): located in, ISS
- U44: located in, ISS

host cell endoplasmic reticulum lumen (cellular component, GO:0044166)
- U100 (Glycoprotein Q1): located in, EXP PMID:15254169

host cell endoplasmic reticulum membrane (cellular component, GO:0044167)
- U21 (Glycoprotein U21): located in, EXP PMID:17467766
- U20 (Glycoprotein U20): located in, EXP PMID:34721381

host cell endoplasmic reticulum-Golgi intermediate compartment (cellular component, GO:0044172)
- U100: located in, EXP PMID:15254169

host cell lysosomal membrane (cellular component, GO:0044188)
- U21: located in, EXP PMID:17467766; located in, EXP PMID:34721381
- U20: located in, EXP PMID:34721381

host cell nucleus (cellular component, GO:0042025)
- U19: located in, ISS
- DR6L (G2/M cell-cycle inhibitor DR6): located in, EXP PMID:24606703

host cell plasma membrane (cellular component, GO:0020002)
- U47 (120 kDa Glycoprotein O): located in, ISS

membrane (cellular component, GO:0016020)
- U24 (U24 protein): located in, EXP PMID:19923186

viral tegument (cellular component, GO:0019033)
- U44: located in, ISS

protein binding (molecular function, GO:0005515)
- U24: enables, IPI with UniProtKB:P28482 PMID:18616943

nuclear capsid assembly (biological process, GO:0039708)
- U53 (Capsid scaffolding protein): involved in, IDA PMID:8648756
